# cardiomyopathy, familial hypertrophic, 29, with polyglucosan bodies

Organism: Homo sapiens
Source: GenCC gene-disease validity submissions

Genes (1):
- KLHL24 (kelch like family member 24): limited (autosomal recessive, Ambry Genetics); moderate (autosomal recessive, Ambry Genetics); strong (autosomal recessive, Labcorp Genetics (formerly Invitae)) PMID:30715372 PMID:32870709; strong (autosomal recessive, PanelApp Australia) PMID:29779254 PMID:30120936

Identifier: MONDO:0859372
